# creatine metabolic process

Organism: Rattus norvegicus
Source: Gene Ontology annotations
Aspect: biological process
Evidence codes: ISO sequence orthology

The chemical reactions and pathways involving creatine (N-(aminoiminomethyl)-N-methylglycine), a compound synthesized from the amino acids arginine, glycine, and methionine that occurs in muscle.

Genes annotated directly (1):
- Fkrp (fukutin related protein): acts upstream of or within, ISO

Further genes annotated to more specific terms (2):
Gamt, Gatm

Identifier: GO:0006600
Synonyms: creatine metabolism
Parent terms: is a modified amino acid metabolic process; is a monocarboxylic acid metabolic process
Child terms with annotated genes: creatine biosynthetic process (2)
